Organism: Homo sapiens
Source: Gene Ontology annotations
Aspect: molecular function
Evidence codes: IDA direct assay; NAS non-traceable author statement

Genes annotated directly (1):
- IL1RN: enables, IDA PMID:1828071

Complexes and other annotated entities (1):
- Interleukin-1 antagonist complex: enables, NAS PMID:23847621

GO term: interleukin-1 type I receptor antagonist activity
Blocks the binding of interleukin-1 to interleukin-1 type I receptors.
Identifier: GO:0045352
Synonyms: IL-1ra type I
Parent terms: is a interleukin-1 receptor antagonist activity
